# GOBP_TERPENOID_BIOSYNTHETIC_PROCESS

Organism: Homo sapiens
Source: MSigDB 2026.2.Hs, GO biological process

terpenoid biosynthetic process

Members (25):
AKR1C3, RPE65, DHRS9, ALDH1A1, RBP1, HMGCS1, DPM1, MVK, ALDH1A2, CYP1A1, DPM2, LSS, BCO1, GGPS1, HMGCR, ALDH1A3, DPM3, DHRS3, RDH10, IDI1, AOX1, PRMT3, FDPS, MVD, PMVK

Exact source: GO:0016114
